Organism: Bos taurus
Source: Gene Ontology annotations
Aspect: molecular function
Evidence codes: IEA electronic annotation

Genes annotated directly (1):
- VEGFC: enables, IEA

GO term: vascular endothelial growth factor receptor 3 binding
Binding to a vascular endothelial growth factor receptor 3.
Identifier: GO:0043185
Synonyms: fms-like-tyrosine kinase (Flt)-4 binding; VEGF receptor 3 binding; VEGFR 3 binding
Parent terms: is a vascular endothelial growth factor receptor binding
